# gap junction-mediated intercellular transport

Organism: Mus musculus
Source: Gene Ontology annotations
Aspect: biological process
Evidence codes: IBA biological aspect of ancestor; IDA direct assay; IEA electronic annotation; ISO sequence orthology; ISS sequence or structural similarity

The movement of substances between cells via gap junctions. A gap junction is a fine cytoplasmic channel, found in animal cells, that connects the cytoplasm of one cell to that of an adjacent cell, allowing ions and other molecules to pass freely between the two cells.

Genes annotated directly (7):
- Gja3 (gap junction protein, alpha 3): involved in, ISS; IEA; ISO
- Gja8 (gap junction protein, alpha 8): involved in, ISS; IBA; IEA; ISO
- Gjb2 (gap junction protein, beta 2): involved in, IDA PMID:15692151; ISS; IBA; IEA; 1 more
- Gjb4 (gap junction protein, beta 4): involved in, IDA PMID:15692151
- Gjb6 (gap junction protein, beta 6): involved in, IBA; IEA; ISO
- Map3k8 (mitogen-activated protein kinase kinase kinase 8): involved in, ISO
- Mip (major intrinsic protein of lens fiber): acts upstream of positive effect, ISO

Identifier: GO:1990349
Parent terms: is a intercellular transport
